MYOCD (Homo sapiens): relations recorded in curated interaction databases

MYOCD interacts with AGR2 (BioGRID) [PMID 30575818]; ARRB2 (IntAct/BioGRID) [PMID 17620599]; CCL1 (IntAct) [PMID 33179750]; GOPC (IntAct/BioGRID) [PMID 25416956, 31515488]; GSK3B (HPRD) [PMID 16141410]; HSP90AA1 (BioGRID) [PMID 19237536]; HSPA4 (BioGRID) [PMID 19237536]; IL20 (IntAct) [PMID 33179750]; KDM3A (BioGRID) [PMID 17991879]; MAMSTR (HPRD) [PMID 16818234]; MCRS1 (HPRD) [PMID 14970199]; MRTFA (BioGRID) [PMID 14970199]; MYOD1 (BioGRID) [PMID 17940050]; NCOA3 (BioGRID) [PMID 17360478]; PTPA (BioGRID) [PMID 19156129]; RBM15 (BioGRID) [PMID 14970199]; SMAD2 (BioGRID) [PMID 16224064]; SMAD3 (BioGRID) [PMID 16224064]; SMARCA4 (BioGRID) [PMID 19342595]; SRF (IntAct/BioGRID/HPRD) [PMID 12397177, 15014501, 17360478, 19342595]; STUB1 (BioGRID) [PMID 19237536].
MYOCD is in a complex with GATA4 (CORUM) [PMID 15367672]; SRF (CORUM) [PMID 15367672].